CLDN2
Homo sapiens, Harmonizome dataset Pathway Commons Protein-Protein Interactions

claudin 2. This gene product belongs to the claudin protein family whose members have been identified as major integral membrane proteins localized exclusively at tight junctions. Claudins are expressed in an organ-specific manner and regulate tissue-specific physiologic properties of tight junctions. This protein is expressed in the intestine. Alternatively spliced transcript variants with different 5' untranslated region have been found for this gene.[provided by RefSeq, Jan 2010] (NCBI Entrez Gene Database, 9075)

Link: http://www.ncbi.nlm.nih.gov/gene/9075
Set type: interacting protein
Association: protein-protein associations from low-throughput or high-throughput protein-protein interaction data
Measurement: association by data aggregation

Genes (9):
- UBE2I (ubiquitin conjugating enzyme E2 I)
- WNK4 (WNK lysine deficient protein kinase 4)
- ONECUT1 (one cut homeobox 1)
- TJP1 (tight junction protein 1)
- LNX1 (ligand of numb-protein X 1)
- KRTAP4-12 (keratin associated protein 4-12)
- PIAS2 (protein inhibitor of activated STAT 2)
- HNF4A (hepatocyte nuclear factor 4 alpha)
- TJP2 (tight junction protein 2)
